Phenotype: abnormally decreased number of cilium in the ciliated cell
Species: Xenopus tropicalis
Database: Xenbase phenotype annotations
Description: The presence of a reduced number of cilium in the ciliated cell.
Identifier: XPO:0133471
Synonyms: Reduced number of cilium in the ciliated cell

Genes whose perturbation gives this phenotype (3):
- dyrk1a (dual specificity tyrosine-(Y)-phosphorylation regulated kinase 1A): CRISPR PMID:32467234; morpholino injection PMID:32467234
- kmt5c (lysine (K)-specific methyltransferase 5C): morpholino injection PMID:37116939
- kmt5b (lysine methyltransferase 5B): morpholino injection PMID:37116939
